Organism: Escherichia coli K-12
Source: Gene Ontology annotations
Aspect: molecular function
Evidence codes: IDA direct assay; IEA electronic annotation

Genes annotated directly (1):
- astC: enables, IDA PMID:9696779; IEA

GO term: succinylornithine:2-oxoglutarate transaminase activity
Catalysis of the reaction: N(2)-succinyl-L-ornithine + 2-oxoglutarate = N-succinyl-L-glutamate 5-semialdehyde + L-glutamate.
Identifier: GO:0043825
Synonyms: N2-succinyl-L-ornithine:2-oxoglutarate 5-aminotransferase activity; N2-succinylornithine 5-aminotransferase activity; succinyl ornithine transaminase activity; succinylornithine transaminase activity
Parent terms: is a transaminase activity
